# short-rib thoracic dysplasia 6 with or without polydactyly

Organism: Rattus norvegicus
Source: Rat Genome Database disease ontology annotations
Evidence codes: ISO sequence orthology

An asphyxiating thoracic dystrophy that has material basis in homozygous mutation in the NEK1 gene on chromosome 4q33.

Genes annotated directly (11):
- Ift74 (intraflagellar transport 74): ISO from ClinVar PMID:17576681
- Ift54 (intraflagellar transport 54): ISO from ClinVar
- Ift172 (intraflagellar transport 172): ISO from ClinVar PMID:24140113
- Axin2 (axin 2): ISO from ClinVar PMID:25741868
- Ttc21b (tetratricopeptide repeat domain 21B): ISO from ClinVar PMID:18327258
- Wdr35 (WD repeat domain 35): ISO from ClinVar PMID:25741868
- Nek1 (NIMA-related kinase 1): ISO from OMIM; ISO from ClinVar PMID:16199547
- Evc (EvC ciliary complex subunit 1): ISO from ClinVar PMID:10700184
- Fuz (fuzzy planar cell polarity protein): ISO from ClinVar
- Dync2li1 (dynein cytoplasmic 2 light intermediate chain 1): ISO from ClinVar
- Dync2h1 (dynein cytoplasmic 2 heavy chain 1): ISO from ClinVar PMID:16199547

Identifier: DOID:0110092
Synonyms: Majewski syndrome; polydactyly with neonatal chondrodystrophy, type 2; polydactyly with neonatal chondrodystrophy, type II; short rib-polydactyly syndrome, type II; short rib-polydactyly syndrome, type IIA; SRPS2A
Parent terms: is a asphyxiating thoracic dystrophy; is a autosomal recessive disease
